Organism: Homo sapiens
Source: Probes & Drugs

Targets (7):
- MTOR (mechanistic target of rapamycin kinase): inhibitor, modulator; biochemical pActivity 8.8; drug target
- PIK3C2B (phosphatidylinositol-4-phosphate 3-kinase catalytic subunit type 2 beta): biochemical pActivity 9.34
- PIK3C3 (phosphatidylinositol 3-kinase catalytic subunit type 3): biochemical pActivity 5.29
- PIK3CA (phosphatidylinositol-4,5-bisphosphate 3-kinase catalytic subunit alpha): inhibitor; biochemical pActivity 9.4; cellular pActivity 9.4
- PIK3CB (phosphatidylinositol-4,5-bisphosphate 3-kinase catalytic subunit beta): inhibitor; biochemical pActivity 8.22
- PIK3CD (phosphatidylinositol-4,5-bisphosphate 3-kinase catalytic subunit delta): inhibitor; biochemical pActivity 7.12
- PIK3CG (phosphatidylinositol-4,5-bisphosphate 3-kinase catalytic subunit gamma): inhibitor, modulator; biochemical pActivity 7.92; cellular pActivity 7.96

Compound: GEDATOLISIB
